GO term: interleukin-18 receptor complex
Species: Gallus gallus
Database: Gene Ontology annotations
Description: A protein complex that binds interleukin-18; comprises an alpha and a beta subunit.
Identifier: GO:0045092
Synonyms: IL-18 receptor complex
Parent terms: is a plasma membrane signaling receptor complex
Aspect: cellular component
Evidence codes: IEA electronic annotation

Genes annotated directly (2):
- IL18RAP (interleukin 18 receptor accessory protein): part of, IEA
- IL18R1 (interleukin 18 receptor 1): part of, IEA
